Organism: Danio rerio
Source: FishEnrichr library GO Biological Process GeneRIF
Set type: genes linked to the term through PubMed papers that mention both

Genes (9):
calr, eif4ebp3l, ghra, mef2ca, mylpfa, nkx2-5, nucleolin, phactr1, tp53

Gene list: regulation of muscle hypertrophy (GO:0014743)
